GO term: threonine-type endopeptidase activity
Species: Aspergillus nidulans FGSC A4
Database: Gene Ontology annotations
Description: Catalysis of the hydrolysis of internal peptide bonds in a polypeptide chain by a mechanism in which the hydroxyl group of a threonine residue at the active center acts as a nucleophile.
Identifier: GO:0004298
Synonyms: threonine endopeptidase activity
Parent terms: is a endopeptidase activity; is a threonine-type peptidase activity
Aspect: molecular function
Evidence codes: IBA biological aspect of ancestor; IEA electronic annotation

Genes annotated directly (4):
- ANIA_00139 (protein ahrA): enables, IBA; IEA
- pre2 (proteasome core particle subunit beta 5): enables, IEA
- pre3 (proteasome core particle subunit beta 1): enables, IEA
- pup1 (proteasome core particle subunit beta 2): enables, IEA
